3M complex
Gallus gallus, Gene Ontology annotations

A protein complex, at least composed of CUL7, CCDC8 and OBSL1, that is required for maintaining microtubule and genome integrity.

Identifier: GO:1990393
Parent terms: is a protein-containing complex
Aspect: cellular component
Evidence codes: IEA electronic annotation

Genes annotated directly (2):
- FBXW8 (F-box and WD repeat domain containing 8): colocalizes with, IEA
- OBSL1 (obscurin like 1): part of, IEA
